Organism: Pseudomonas aeruginosa PAO1
Source: Gene Ontology annotations
Aspect: biological process
Evidence codes: IMP mutant phenotype

Genes annotated directly (3):
- gbdR (protein GbdR): involved in, IMP PMID:17951379
- PA1261 (transcriptional regulator): involved in, IMP PMID:27145750
- PA2449 (transcriptional regulator): involved in, IMP PMID:23457254

Further genes annotated to more specific terms (4):
cbrB, mmsR, pruR, trpI

GO term: positive regulation of amino acid metabolic process
Any process that activates or increases the frequency, rate or extent of the chemical reactions and pathways involving amino acid.
Identifier: GO:0045764
Synonyms: positive regulation of amino acid metabolism; positive regulation of cellular amino acid metabolic process; up regulation of amino acid metabolic process; up-regulation of amino acid metabolic process; upregulation of amino acid metabolic process
Parent terms: is a regulation of amino acid metabolic process; is a positive regulation of metabolic process
Regulates: positively regulates amino acid metabolic process
Child terms with annotated genes: positive regulation of amino acid biosynthetic process (2); positive regulation of L-proline catabolic process (2)
